# CMP kinase activity

Organism: Bos taurus
Source: Gene Ontology annotations
Aspect: molecular function
Evidence codes: IEA electronic annotation; ISS sequence or structural similarity

Catalysis of the reaction: ATP + CMP = ADP + CDP.

Genes annotated directly (2):
- AK4 (adenylate kinase 4): enables, IEA; ISS
- CMPK1 (cytidine/uridine monophosphate kinase 1): enables, IEA

Identifier: GO:0036430
Parent terms: is a nucleoside monophosphate kinase activity
